# protein repair

Organism: Dictyostelium discoideum
Source: Gene Ontology annotations
Aspect: biological process
Evidence codes: IEA electronic annotation

The process of restoring a protein to its original state after damage by such things as oxidation or spontaneous decomposition of residues.

Genes annotated directly (1):
- DDB_G0291145 (hypothetical protein): involved in, IEA

Identifier: GO:0030091
Parent terms: is a protein metabolic process
